Disease: combined pituitary hormone deficiency 6
Species: Xenopus tropicalis
Database: Alliance of Genome Resources disease annotations
Description: A combined pituitary hormone deficiency that has material basis in heterozygous mutation in the OTX2 gene on chromosome 14q21.
Identifier: DOID:0061022
Synonyms: COMBINED PITUITARY HORMONE DEFICIENCY, DOMINANT; CPHD6
Parent terms: is a autosomal dominant disease; is a combined pituitary hormone deficiency
Evidence codes: IEA electronic annotation

Associated genes (1):
- otx2 (orthodenticle homeobox 2): implicated via orthology, IEA based on OTX2 (Hsa)
